histone H3K14 acetyltransferase activity
Aspergillus nidulans FGSC A4, Gene Ontology annotations

Catalysis of the reaction: acetyl-CoA + histone H3 L-lysine (position 14) = CoA + histone H3 N6-acetyl-L-lysine (position 14).

Identifier: GO:0036408
Synonyms: histone acetylase activity (H3-K14 specific); histone acetyltransferase activity (H3-K14 specific); histone H3-K14 acetyltransferase activity; histone lysine N-acetyltransferase activity (H3-K14 specific)
Parent terms: is a histone H3 acetyltransferase activity
Aspect: molecular function
Evidence codes: IEA electronic annotation

Genes annotated directly (1):
- gcnE (histone acetyltransferase GCN5): enables, IEA
